# luteoma

Organism: Homo sapiens
Source: Harmonizome dataset DISEASES Text-mining Gene-Disease Association Evidence Scores
Set type: disease
Association: gene-disease associations from automated text-mining of biomedical literature
Measurement: association by text-mining

Genes (27):
- STAR (steroidogenic acute regulatory protein)
- SRY (sex determining region Y)
- ZFY (zinc finger protein Y-linked)
- TSPY1 (testis specific protein Y-linked 1)
- TSPY3 (testis specific protein Y-linked 3)
- TSPY10 (testis specific protein Y-linked 10)
- FANCF (FA complementation group F)
- INHA (inhibin subunit alpha)
- SERPINA6 (serpin family A member 6)
- GNRH1 (gonadotropin releasing hormone 1)
- FSHR (follicle stimulating hormone receptor)
- HSD3B1 (hydroxy-delta-5-steroid dehydrogenase, 3 beta- and steroid delta-isomerase 1)
- GATA4 (GATA binding protein 4)
- SHBG (sex hormone binding globulin)
- FANCD2 (FA complementation group D2)
- CYP2B6 (cytochrome P450 family 2 subfamily B member 6)
- ENO2 (enolase 2)
- PRL (prolactin)
- CALB2 (calbindin 2)
- MLANA (melan-A)
- FGFR3 (fibroblast growth factor receptor 3)
- FGFR1 (fibroblast growth factor receptor 1)
- GJA1 (gap junction protein alpha 1)
- FGFR2 (fibroblast growth factor receptor 2)
- FGF1 (fibroblast growth factor 1)
- WT1 (WT1 transcription factor)
- POMC (proopiomelanocortin)
